EZH1
Homo sapiens, miEAA, miRTarBase mature

microRNAs (15):
- hsa-miR-20a-5p
- hsa-miR-17-5p
- hsa-miR-766-3p
- hsa-miR-155-5p
- hsa-miR-346
- hsa-miR-16-5p
- hsa-miR-615-3p
- hsa-miR-106b-5p
- hsa-miR-195-5p
- hsa-miR-93-5p
- hsa-miR-15a-5p
- hsa-miR-130b-3p
- hsa-miR-15b-5p
- hsa-miR-20b-5p
- hsa-miR-519d-3p
